Organism: Macaca mulatta
Source: Gene Ontology annotations
Aspect: biological process
Evidence codes: IEA electronic annotation

Genes annotated directly: involved in, IEA (5):
DCTN1, NPC1, NPC2, OSBPL1A, RAB7A

GO term: lysosome to ER cholesterol transport
The directed movement of cholesterol, cholest-5-en-3-beta-ol, or cholesterol-containing compounds, from the lysosome to the endoplasmic reticulum.
Identifier: GO:0090120
Synonyms: lysosome to endoplasmic reticulum cholesterol transport
Parent terms: is a lysosomal transport; is a vesicle-mediated transport; is a intracellular cholesterol transport
